Organism: Homo sapiens
Source: ChEA3 tissue library, skin
Content: genes co-expressed with the factor in samples of this tissue

Co-expressed genes (300):
BHLHA15, IGHV3-21, IGHV3-7, IGHG1, IGHV3-30, IGKV1D-39, IGHV3-11, IGHV4-59, IGHV3-20, IGHV3-23, IGKV1-33, IGHV4-39, IGHV1-3, IGHV3-48, IGHG3, IGLV2-23, IGHV3-62, IGHV4-34, IGKV1-5, IGHV1-46, IGHV3-43, IGKV3-15, CD79A, IGHV4-55, IGHV3-49,
IGLV3-1, IGKV3-20, IGHV3-74, IGHV5-51, IGLV1-47, IGHV3-71, IGLV3-27, CH17-262H11.1, IGHJ5, IGKV4-1, IGHV3-19, IGKV1-27, IGHV1OR15-4, RP11-361C13.1, IGHV3-6, IGHV3-33, IGHV1-12, IGKV1-9, RP11-294C11.2, IGHV3-15, IGHJ4, IGHV3-66, IGHV3-13, IGKC, IGLC3,
IGHJ3, IGHV3OR16-9, IGKV3-11, IGKV2-24, IGHV3-63, IGLC2, IGKV1-12, CH17-224D4.1, IGHV2-5, IGLV3-10, RP11-812E19.9, IGLV3-25, IGKV2-30, IGHV3-47, IGHJ3P, AC136616.2, IGHV3-72, IGHV3-64, AC141272.1, IGKV3D-20, IGHV1-69-2, IGHV3OR15-7, IGLV1-44, IGLV10-54, IGLV6-57,
ATF4, DERL3, IGLV4-69, IGHV3OR16-8, IGLV3-21, IGHV3-38, IGLV7-46, AC233755.2, IGLV5-45, IGLV8-61, IGHV3OR16-13, IGKV1D-8, AC233755.1, TXNDC11, IGKV1D-16, IGLV3-16, IGHV1-67, IGLV3-32, IGKV2OR2-1, IGLV4-60, IGHV2-26, AC007908.1, CTD-2007N20.1, SERP1, SESN2,
IGHJ2, IGHV3OR16-12, EIF2AK3, IGHV3OR16-10, IGLV3-9, IGHG2, IGLV2-5, IGKV2OR2-7, IGKV2OR2-7D, IGHV1-18, IGHV3-36, IGLV2-14, SEL1L3, JOSD1, ATF3, IGKV2-29, BTG2, IGHV3-52, IGLV2-11, IGHV3-25, IGLV3-6, IGHV1-2, IGLV2-8, IGKV2D-24, AGR2,
FAM30B, TCN1, IGKV1-6, PCK2, KRT4, IGHV6-1, RP11-294C11.5, IGHJ1, SLC3A2, CH17-224D4.2, IGHV3-41, PDIA3, IGLVI-70, IGHV3-53, APH1A, IGLV7-43, GARS1, HYOU1, TRIB3, PTP4A3, IGHV7-56, ASNS, VEGFA, IGKV3D-11, IGKV6-21,
IGHV1-24, AARS1, NFE2L1, SLC1A5, IGHV3-73, TMED9, MID1IP1, IGLV1-40, IGHV2-70, FAM3D, OS9, NFKBIL1, FDCSP, DDIT4, P4HB, IGLV4-3, GMDS, AMY1C, MYL2, KRT13, ZG16B, SHMT2, DLST, LMAN1L, MARS1,
IGLV1-51, IGHV3-35, MCL1, DMBT1, LEMD2, C6orf58, CRISP3, MUC7, XIRP1, STATH, BPIFB2, KLHL40, C4A, RPN1, IGHV3-42, TCAP, JCHAIN, CRNN, KCTD5, IGHG4, HBEGF, ODAM, IGKV2D-29, IGKJ2, KCTD11,
CLPTM1L, H1-0, YARS1, IGKV1D-27, CNOT12, NCF1C, CBX4, MB, AMPD1, LONP1, IGKJ5, TPD52L2, IGHV1-17, BCR, TNNC1, IGLJ1, PIGR, IGHV3-16, CDK16, NT5C2, MUC5B, TRABD, MAPKAPK2, ADAM15, STX5,
KHNYN, IGHA2, ATXN7L3, NRAP, LYZ, SEC61A1, ZNF282, UBAP1, IGKV2-26, ATRN, UNC5B, GTPBP2, MYBPC2, CEBPG, ACTN2, MYBPC1, PDIA4, EHF, STXBP2, TNNT3, RRBP1, OPLAH, PYCR1, TMEM63B, IGLC7,
PIP, MYH7, AAMP, PPP1R15A, MKNK2, RBCK1, KRT17, IGKV1D-13, SPINT2, TNNT1, IGHM, ATP2A1, UBC, IGLV2-18, COX6A2, EEF2, MTA2, SMPX, STK39, PPP1R3A, ACTA1, BAIAP2L1, CHAC1, VASP, LTF,
EFNB1, ZNF768, TMEM102, IGLV1-41, ZDHHC5, ARL8A, IGKV1OR2-11, IGKV1OR2-9, CSRP3, SBF1, AXIN1, YKT6, SND1, DDRGK1, XPOT, ADCK2, CHTF8, LURAP1L, LSR, IGKV1-16, IGKV6D-21, SPINT1, KLHL41, CD19, SCAP

Transcription factor: XBP1 (X-box binding protein 1)
